Organism: Arabidopsis thaliana
Source: Gene Ontology annotations
Aspect: biological process
Further genes annotated only to more specific terms: 1127
Evidence codes: IEA electronic annotation; IMP mutant phenotype

Genes annotated directly (1):
- AT4G32460 (choice-of-anchor C domain protein, putative (Protein of unknown function, DUF642)): involved in, IMP PMID:25442819

Genes annotated directly: involved in, IEA (27):
HAE, OVA9, OVA4, AT1G66530, EMB2369, SYD, CYP78A9, CYP78A5, HSL1, AT4G13780, AT1G09620, CYP78A6, CYP78A10, ERS, AT3G04600, IKU2, CYP78A7, CYP78A8, AT4G10320, XIP1, AT5G26710, DCL4, OVA2, PXY, emb1027,
EMB2768, CR4

GO term: reproductive structure development
The reproductive developmental process whose specific outcome is the progression of somatic structures that will be used in the process of creating new individuals from one or more parents, from their formation to the mature structures.
Identifier: GO:0048608
Parent terms: is a developmental process involved in reproduction; is a anatomical structure development; part of reproductive system development
Child terms with annotated genes: fruit development (677); vegetative to reproductive phase transition of meristem (188); plant-type ovary development (64); seed development (645); reproductive shoot system development (375)
